# PMC7439574-13148 2020 914 MOESM2 ESM.xlsx-log2 Fold Change 2-1769 Genes Are More Than Four-Fold Upregulated In PRDM8- - Compared To Control PRDM8

Organism: Homo sapiens
Source: Enrichr library Rummagene transcription factors
Set type: gene sets mined from supplementary tables of open-access papers
Resource: https://rummagene.com/

Genes (1142):
CRIP3, KLK10, IL4R, PAQR5, STC2, HOXB2, APOL6, ITGB6, GJB6, PRLR, VGLL3, CASP5, TWIST1, CD4, CMTM8, PRDM12, NMI, SLC15A2, ABCB4, PGM5, ZNF469, DDC, FRZB, CXCL14, RAMP1,
SLC6A20, VILL, IRX3, CLDN7, UNC5B, FOXD4L6, RAB27A, GPR87, IQANK1, CTSV, C1QTNF2, CASP1, MPP7, SSH3, MPZL2, PRRX2, KLK1, CLCF1, CNKSR3, LMO7, MAMSTR, TMEM238, MS4A8, ADAMTS14, PRCD,
SFN, LAMC3, NIPAL1, PTH1R, DRC11, FMO4, TRIM63, ABCA12, CACNA1G, PKP3, MYO1C, ZFP42, DLX3, NOD1, MYO15B, ITIH2, IRAG2, MLANA, PLA2R1, LYPD5, ARL4A, PCDH18, SUSD6, NNAT, RERG,
IL31RA, CLCNKB, PPP1R3C, LRRN4CL, TMEM176B, KLF5, SELENBP1, SEMA3F, TMEM100, DEPP1, BAIAP3, MROH6, CCL28, SLC8B1, ANKRD33B, SMPDL3A, DCLK3, TSTD1, PLEKHH2, OAS1, S100A2, PLP2, ADGRD1, FRK, SECTM1,
ARHGAP30, FAM43A, SLFN11, HEATR4, FGR, ZNF703, CALCRL, RHOD, ZFP36, GGTA1, CCDC3, SLC3A1, THBD, SMTNL2, CRYBG2, ADAMTS18, PLSCR4, PAPLN, NR3C2, NOS2, CHRD, MERTK, TNK1, DENND1C, TH,
ASPN, ZNF716, HTR3A, GRTP1, WNT11, B4GALNT3, CRHBP, MLXIPL, APOE, SOCS1, PENK, PFN4, PRDM6, LEAP2, CDH3, MME, KLRG2, FAM90A17, ALX4, SPINK1, CABCOCO1, TEC, TMEM154, SOD3, ISLR,
PCDHB5, TPST2, SRPX2, PABPC4L, CNTN3, MYCL, CD302, FBP1, RAB17, PCDHB11, DSE, PRDM8, MAP3K5, BCL11B, NDNF, ASIP, TGM2, KRT18, VWF, FLNB, RAB29, KCNQ1, POF1B, NEUROD2, SLC6A11,
FBXO43, KRT19, SACK1G, ECHDC2, RBP7, LRIG3, SLC39A8, HFE, ANPEP, ITM2A, DIPK2A, BCO1, SLC6A4, MITF, LGR5, DCN, ELOVL7, SLC30A8, UBQLNL, SACK1H, ADAM33, GJB5, GNA15, NPY, PAX1,
FAT2, ELF3, CYP2S1, NT5E, TGFA, CNTNAP3C, HLF, MT1X, ECHDC3, VGLL1, FYB1, ATP2A3, ABCC9, ALDH3B2, VSIR, MUC1, CERS3, GRIA2, FBLN1, PDGFRL, HEBP1, TBX1, ASS1, MARVELD3, HSD3B7,
CD55, LSR, WIF1, JCAD, NKD1, PCDHB12, REXO1, ADRB1, APCDD1, LGALS1, FAM90A8, ACOT4, CYSLTR1, CTSL, SPATS2L, TBX18, KANK2, IL20RB, RASSF9, SLC9A2, IL1R1, HSPA12B, SLC2A14, AOX1, DMRT2,
EPAS1, TRIM29, PTGES, BNC1, NKX2-5, PPIB, CFC1B, ESRP2, ADAMTS17, UCP2, ASB14, AKR1C1, IGFL3, DMKN, TMBIM1, EFNA1, CDC42BPG, KLHL6, EPPK1, RARG, P2RY6, PKP2, INHA, TFCP2L1, MSH4,
OR7C1, FAM90A14, OTOGL, SREBF1, STIMATE, LOXL1, SMAGP, SVIL, ABI3BP, NWD1, CASP4, GCK, FAT4, FZD9, SLC6A14, RAPGEF5, NEIL3, GALNTL6, PRR16, STX19, LRRC66, CAVIN1, CREB3L1, C1QTNF3, HHIPL1,
CAPN6, NKX6-1, ACKR3, UPK1B, ASB11, ELF5, NKAPL, HIF3A, COBLL1, COL8A2, FOXC1, PRRX1, ST14, GALNT6, SH2D4A, ACE2, TMEM106A, SLC27A6, MAOA, TWIST2, GATA3, CLDN3, GPR157, TMEM168, WIPI1,
KRT17, DIO2, AP1M2, SLCO2A1, PLXDC1, ITGA11, HOPX, SPRR3, ACSM3, LGR6, DOCK9, WNT7B, RCSD1, RARB, SELENOP, EPB41L4B, RARRES1, PRDM5, MYO15A, ENPP1, KLRD1, TPCN1, PPARG, POU2F3, IRX4,
EDNRA, EHD2, NRK, POMK, SACK1B, CDH1, MEIS1, FAAP24, MBP, GPRC5B, SPP1, CSNK2A3, FOXD4, SLC22A5, FAM90A16, SLC26A4, SMCO3, RASL11B, NTF3, SLC44A3, TMEM125, CRYBG1, MYH7B, FBF1, LPXN,
IGFL4, FAM90A5, ARHGAP6, SOWAHB, PHLDB3, DUOX1, FAM90A19, DSC3, DBP, GPRC5A, ANXA3, SP100, GUCY1A1, KCP, VAV3, SLCO1A2, CLCA2, CXCL16, KCNA5, TMC5, SLC28A3, ADORA2B, PLD1, HES2, PCSK9,
TRAF1, CEBPD, CTSC, ELL2, ABO, MATN3, ARHGAP20, CEL, COL3A1, MREG, CARD11, MR1, RUNX3, MAL2, TRPC6, MIPEP, ADGRE2, TRAF3IP2, BNIPL, LAMA2, RAB3IL1, CTSK, SLC7A11, CNFN, SCARA3,
IGFL2, CAVIN2, HOGA1, DSG1, PDGFRA, GLDN, COL6A3, NAALADL2, FAM90A27P, VMAC, HGF, SEMA3D, C1QTNF12, OR7C2, FAM90A12, SYTL2, GRHL3, CTSH, FBLN5, SLC1A3, LRRC17, CLDN11, GLT8D2, NUDT6, ANKRD65,
DSP, EN1, POGLUT3, ARHGEF5, WFDC3, SMIM22, TMEM40, EZR, MET, MFAP5, TVP23B, FAM90A18, TRAPPC3L, C1R, TMEM54, OLFML1, AMOT, RAB25, SEMA4A, FOXO6, RAB9A, GADD45B, PRR15, RNF128, PROM2,
TLR4, TLE2, CDH11, FOXD4L3, LTBR, L3MBTL4, DCAF12L2, RHOV, SYTL4, TLR1, TNFRSF1B, KCNE4, KCNE5, CASTOR1, LPAR5, HOXD9, TFAP2B, PCDHGA8, GCNT7, IGFBP6, GRM5, TACSTD2, TLR3, LYPD6B, EDAR,
TMEM51, HOXC4, MYOCD, FOXQ1, EPHA1, ANG, PIWIL4, FAM90A23, TINAGL1, CLEC1A, SLC19A2, KRT1, RYR2, SMCO4, PPIC, FAM174B, ART4, PHEX, FAM90A7, DNMBP, CFTR, PLIN2, SNCAIP, CFC1, WNT10A,
RNF43, HSPA2, LRRC61, MFAP4, ZKSCAN7, CHRND, DLK1, IL17RE, WNT3, EPHX3, RHBDL3, SLC45A2, POU2AF3, CCR1, SVEP1, EGFL6, TIFA, ACOT11, NXPH4, PSD4, LRRC19, FAM90A20, CTHRC1, COL1A2, CSNK2A1,
FAM90A24, GBGT1, AKR1C2, EGFR, COL4A4, PKHD1, USH1G, GALNT3, NECTIN4, CPS1, AKR1C4, KLF2, IL36RN, RAB20, SLC16A12, WNT6, ARAP2, SRSF9, FGFR4, OSMR, COG1, MXRA8, SLC4A4, ANKDD1B, NBEAL2,
DENND4C, TMEM63A, CITED4, SACK1F, CHP2, SLC38A4, STK24, CD248, SMOC2, LURAP1L, TVP23C, DAPP1, CYP1B1, HOXB3, FLRT2, DSG3, HOXB4, FAM90A9, NUPR1, MDFIC, KIAA1217, TMEM176A, SEC24D, VAMP8, ERRFI1,
GASK1A, RLN2, ZNF732, ZNF117, DCAF12L1, TNMD, COL1A1, PTGER3, SERPINB7, CRYM, ADAM32, MUC4, TICAM1, NWD2, RAB27B, BCL6, ADAM8, PCSK5, SCIN, PNP, KRT13, IL2RG, CRACR2A, EMILIN2, CD44,
ALS2CL, MOV10, FAM90A26, SOSTDC1, CYP26B1, RNF222, ROR2, MORC4, ABCA9, SULT2B1, DHRS3, RCN3, FNDC1, CAPG, PHKA2, ERMP1, FAM90A1, LDB2, HNMT, TNFAIP8, ARHGAP29, ITIH4, ZNF708, LRRC32, ARSI,
LAD1, CDCP1, CLTRN, IRX2, CDNF, STXBP6, SLC25A43, RAD54L, STXBP2, EXPH5, EDA, SCUBE2, TAC3, C3, BMP6, GJA1, FOSB, THPO, SGCG, FAM24A, FOXD4L5, DDR2, SGK3, KRTCAP3, SLC7A6OS,
TAT, GBP3, ADAMTSL5, PMEL, IL12RB2, INHBA, P2RY2, RASSF7, ESRP1, TBC1D2B, FBLN2, ALOX5, PHETA2, PKDCC, ST6GAL2, FMOD, SLC40A1, PLEKHF2, EMP1, NTF4, TNNT2, LHX1, RXRA, EMCN, EDARADD,
IRX1, KCNN2, IRF5, PIK3R2, KRT80, MGP, KRT15, USP43, TMEM243, AGT, SELL, KDF1, ZBTB7B, BLNK, ABHD11, TLR5, ANKRD35, EDN2, AHNAK, KREMEN1, ZNF385B, EVPL, BMP3, HOXA10, FHIP1A,
COL6A2, UPK2, LARGE2, DHX58, PPP1R1B, PPP1R36, PTPN6, FOXD4L1, KCNK1, ABCC2, TP63, MAP3K21, ODAM, PRRG2, IRF6, PRRG4, SNED1, RBM44, PNMT, FOXA1, FXYD3, ZNF750, CMYA5, ADCY7, GSG1L,
A4GALT, SDC4, SLPI, CCN6, MISP, ZNF395, TBC1D2, MUC16, TFF3, ADRA2A, MTMR11, VIPR1, FGFR3, PRDM1, CRABP2, SH3RF2, GDPD3, KCNJ8, ALPK2, PERP, SIX4, TMEM132C, NUDT7, SLC16A13, SP6,
C8orf44-SGK3, HOXB5, ITGB4, CLDN19, FIBCD1, BCL11A, TLR6, HS3ST1, ANXA11, UBA7, TECR, ARHGAP28, SPATA1, MT2A, HOXA3, TMEM87B, WFDC1, EDN1, TNFSF15, F8, WNT9B, RSAD2, PCOLCE, FAM90A22, COL16A1,
KRT8, TMEM79, PCDHGA12, CLDN6, FLI1, SEMA3A, TFAP2E, GREM2, NMRK1, DEF6, DOCK6, ADRA1D, S100A16, KRT4, FOXD1, ZNF728, MAFB, HPN, USF1, MYCLP1, STAP2, ARHGEF37, EHF, KIAA0040, TNFRSF25,
CAPN3, NGF, PSMB9, HPGD, PPP3CC, PRRG3, XIRP2, FAM20A, PKP1, ELMO3, KLC3, CMBL, GNA14, FHL3, ISM1, ZNF726, CLDN9, PIEZO1, TLCD1, DSG2, RBM46, ENTREP1, AKR1C3, SP140, HERC6,
LRATD1, FAM81B, PTAFR, ITGA10, ASPG, TJP3, BARX2, LUM, TGFB3, ZNF718, REPS2, SIM1, MLPH, COL5A1, IL6R, DRC12, KRT23, MYO5B, MAN1A1, TRIML2, PDGFRB, MACC1, RNF135, SLC7A2, NTN4,
DDX43, F11R, EPCAM, WNT7A, BSPRY, COL4A3, DCT, SPON2, CST6, NKD2, GGT5, SLC16A10, ZNF595, BANK1, ARHGEF28, OSR2, PTGS2, ADAMTS2, CES3, UNC13D, TG, CLEC7A, SGMS2, SLC6A1, VIT,
GP6, GRHL2, SERPINB2, ANKRD29, EMILIN1, ALPK1, ADAMTSL2, CCBE1, TRIM38, MEDAG, GABRE, KRT78, FOSL2, GPNMB, ALDH1A2, CNTNAP3, SLC2A3, BICC1, RAB11FIP1, PAPSS2, ZNF90, KRTDAP, SLC13A4, HPSE, TFAP2C,
TCIM, NEDD4, ITIH3, SPINT1, CNTNAP3B, ARG1, CAPNS2, RLN1, ABCA6, TVP23C-CDRT4, EEF1AKMT3, RAMP2, EYA2, GPR143, LOX, CCDC85A, SDC1, CASP8, ANKRD53, GAS1, CD109, SLC25A45, ADM2, MYO3B, S100A14,
PLEKHN1, SYNPO2, SKAP2, FBXO17, TMPRSS4, GJB2, NFIB, ARSG, CGN, OSR1, SYNE3, CGNL1, EME1, SNX20, FERMT1, CMKLR2, SLC5A12, MARVELD2, ACP5, FAM90A10, SOX15, KCNG1, COL17A1, ITPR2, ZNF852,
PKD2L1, FAM24B, KIAA1614, BAIAP2L1, HEBP2, ARHGAP27, WDR72, DENND2C, RNF212, HSD11B2, RANBP3L, IGFBP3, COPZ2, PTGFR, ZNF490, GPC3, CXCL11, LLGL2, PDGFA, THRB, SMARCA2, ENPEP, MAPK13, DACT1, EFEMP1,
RYR1, NTN5, FGFR2, FAM90A15, COL13A1, GABRP, HOXC9, FLVCR2, STK17B, HIC1, SPTLC3, ELN, OR4D1, NR3C1, HTRA1, ANKRD22, MAN1C1, OLFML3, LGALS3, RGS22, PLEKHG4, CYP4F3, CCDC69, FAM90A13, TCF4,
CSF2RA, F13A1, AJUBA, USP25, ELF4, RNF144B, SLC5A5, LHX4, FGF10, IL34, SLFN13, A1CF, SLC16A5, MYOF, C1S, CDH15, VTCN1, PPL, TMEM204, GBP2, SOX7, TAF6, RAB42, SRPX, FGD6,
KRT5, NFIX, ATP8B1, SIRPA, TMCO4, HTRA3, DSC2, ZIC3, PLBD1, MAB21L3, SAMD4A, PPP1R3B, C1QTNF7, MMP19, COLEC12, EPSTI1, S100A11, LYPD3, ADGRE5, SERTAD4, SLCO4C1, FGD3, NOTUM, TCEA3, TMC4,
INHBE, PTGDS, MRM1, ARHGDIB, IRX5, RASGRP3, MYOZ3, ECM2, GAL, WFIKKN2, PHYHD1, GBP1, TC2N, OGN, ADAM28, SLC38A5, TMEM45B, ARHGAP8, GRHL1, SLC2A1, NEURL1, ANXA4, CLCNKA, SERPING1, RAD51AP2,
FOXP2, GRAMD1C, HCLS1, CLDN4, SIX2, XDH, VAMP5, EIF3L, TINCR, TBX15, GXYLT2, MCTP2, NFKBIZ, SERPINB13, PCDHGA6, PATJ, FOXD4L4, SYTL1, RAD9B, RTP4, SP140L, ADGRF5, KIT, KCNA4, SH3BP5,
FAM90A2P, STPG2, ANXA1, PPP1R3G, CORIN, ZNF185, MUC15, PPP1R13L, CHMP4C, KANK1, YAP1, FUT4, ARRDC2, DSC1, TSHZ3, ADCY10, TGFBI

Study: PMC7439574
